Organism: Homo sapiens
Source: DSigDB
Evidence: ChEMBL activity

Targets (1):
- TRPM8 (transient receptor potential cation channel subfamily M member 8)

Compound: dl-Menthol
